Organism: Homo sapiens
Source: miEAA, miRWalk GO mature

microRNAs (144):
hsa-let-7a-5p, hsa-let-7b-5p, hsa-let-7c-5p, hsa-let-7e-5p, hsa-miR-1-3p, hsa-miR-100-5p, hsa-miR-101-3p, hsa-miR-103a-3p, hsa-miR-106b-3p, hsa-miR-106b-5p, hsa-miR-107, hsa-miR-10a-5p, hsa-miR-10b-5p, hsa-miR-1180-3p, hsa-miR-122-5p, hsa-miR-1226-3p, hsa-miR-1229-3p, hsa-miR-124-3p, hsa-miR-125a-5p, hsa-miR-125b-5p, hsa-miR-1260b, hsa-miR-128-3p, hsa-miR-1296-5p, hsa-miR-1301-3p, hsa-miR-130b-3p,
hsa-miR-130b-5p, hsa-miR-132-3p, hsa-miR-133a-3p, hsa-miR-135b-5p, hsa-miR-138-5p, hsa-miR-140-3p, hsa-miR-141-3p, hsa-miR-142-3p, hsa-miR-145-5p, hsa-miR-146a-5p, hsa-miR-148b-3p, hsa-miR-149-5p, hsa-miR-155-5p, hsa-miR-15a-5p, hsa-miR-16-5p, hsa-miR-17-5p, hsa-miR-181a-5p, hsa-miR-181c-5p, hsa-miR-182-5p, hsa-miR-183-5p, hsa-miR-185-5p, hsa-miR-186-5p, hsa-miR-18a-3p, hsa-miR-18a-5p, hsa-miR-192-5p,
hsa-miR-193b-3p, hsa-miR-194-5p, hsa-miR-195-5p, hsa-miR-196a-5p, hsa-miR-196b-5p, hsa-miR-199a-3p, hsa-miR-199a-5p, hsa-miR-19b-3p, hsa-miR-200a-3p, hsa-miR-200b-3p, hsa-miR-200c-3p, hsa-miR-204-5p, hsa-miR-20a-5p, hsa-miR-21-5p, hsa-miR-214-3p, hsa-miR-215-5p, hsa-miR-218-5p, hsa-miR-22-3p, hsa-miR-221-3p, hsa-miR-222-3p, hsa-miR-223-3p, hsa-miR-23b-3p, hsa-miR-24-3p, hsa-miR-25-3p, hsa-miR-26a-5p,
hsa-miR-26b-5p, hsa-miR-27a-3p, hsa-miR-296-3p, hsa-miR-29b-3p, hsa-miR-29c-3p, hsa-miR-30a-3p, hsa-miR-30a-5p, hsa-miR-30b-5p, hsa-miR-30c-5p, hsa-miR-30d-5p, hsa-miR-320a-3p, hsa-miR-320b, hsa-miR-320c, hsa-miR-324-3p, hsa-miR-324-5p, hsa-miR-328-3p, hsa-miR-330-3p, hsa-miR-331-3p, hsa-miR-335-5p, hsa-miR-338-3p, hsa-miR-339-5p, hsa-miR-340-5p, hsa-miR-342-3p, hsa-miR-345-5p, hsa-miR-34a-5p,
hsa-miR-34b-3p, hsa-miR-34b-5p, hsa-miR-34c-5p, hsa-miR-373-3p, hsa-miR-375-3p, hsa-miR-3934-5p, hsa-miR-421, hsa-miR-423-3p, hsa-miR-423-5p, hsa-miR-429, hsa-miR-4326, hsa-miR-455-3p, hsa-miR-484, hsa-miR-500a-3p, hsa-miR-503-5p, hsa-miR-505-3p, hsa-miR-505-5p, hsa-miR-524-5p, hsa-miR-532-3p, hsa-miR-551b-3p, hsa-miR-559, hsa-miR-590-3p, hsa-miR-615-3p, hsa-miR-652-3p, hsa-miR-661,
hsa-miR-671-5p, hsa-miR-7-5p, hsa-miR-708-5p, hsa-miR-744-5p, hsa-miR-760, hsa-miR-766-3p, hsa-miR-769-3p, hsa-miR-877-3p, hsa-miR-877-5p, hsa-miR-9-5p, hsa-miR-92a-1-5p, hsa-miR-92a-3p, hsa-miR-92b-3p, hsa-miR-93-5p, hsa-miR-935, hsa-miR-940, hsa-miR-96-5p, hsa-miR-98-5p, hsa-miR-99a-3p

microRNA set: GO0005198 structural molecule activity
